# synaptic transmission, cholinergic

Organism: Mus musculus
Source: Gene Ontology annotations
Aspect: biological process
Evidence codes: IBA biological aspect of ancestor; IC inferred by curator; IDA direct assay; IEA electronic annotation; IGI genetic interaction; IMP mutant phenotype; ISO sequence orthology; ISS sequence or structural similarity

The vesicular release of acetylcholine from a presynapse, across a chemical synapse, the subsequent activation of dopamine receptors at the postsynapse of a target cell (neuron, muscle, or secretory cell) and the effects of this activation on the postsynaptic membrane potential and ionic composition of the postsynaptic cytosol. This process encompasses both spontaneous and evoked release of neurotransmitter and all parts of synaptic vesicle exocytosis. Evoked transmission starts with the arrival of an action potential at the presynapse.

Genes annotated directly (15):
- Chrna10 (cholinergic receptor, nicotinic, alpha polypeptide 10): acts upstream of or within, IMP PMID:18077337
- Adora2a (adenosine A2a receptor): involved in, ISO; IEA
- Anxa9 (annexin A9): involved in, IEA
- Chrna3 (cholinergic receptor, nicotinic, alpha polypeptide 3): acts upstream of or within, IMP (occurs in autonomic ganglion) PMID:16162937; IMP (occurs in bladder) PMID:16162937 | involved in, IBA
- Chrnb1 (cholinergic receptor nicotinic beta 1 subunit): involved in, IBA; IEA; ISO
- Lypd1 (Ly6/Plaur domain containing 1): acts upstream of or within, IDA PMID:19246390
- Chrna4 (cholinergic receptor, nicotinic, alpha polypeptide 4): acts upstream of or within, IMP (occurs in midbrain) PMID:11226318; IDA PMID:11906696 | involved in, IBA; ISO; IEA
- Slc5a7 (solute carrier family 5 (choline transporter), member 7): acts upstream of or within, IMP PMID:15173594; IMP PMID:16162937 | involved in, IBA
- Chrnb2 (cholinergic receptor nicotinic beta 2 subunit): involved in, ISS; IBA; ISO
- Chrne (cholinergic receptor, nicotinic, epsilon polypeptide): involved in, IMP PMID:17325042; IBA
- Ric3 (RIC3 acetylcholine receptor chaperone): acts upstream of or within, ISO | involved in, IBA
- Chrm3 (cholinergic receptor, muscarinic 3, cardiac): acts upstream of or within, IMP PMID:10944224
- Rapsn (receptor-associated protein of the synapse): acts upstream of or within, ISO | involved in, IBA
- Lynx1 (Ly6/neurotoxin 1): acts upstream of or within, IC PMID:11906696; IDA PMID:19246390
- Chrna7 (cholinergic receptor, nicotinic, alpha polypeptide 7): acts upstream of or within, IMP (occurs in hippocampus) PMID:9364063 | involved in, IGI with UniProtKB:P05067 (happens during prime adult stage; occurs in hippocampal formation) PMID:20164328; ISS; IBA; ISO; 1 more

Genes annotated directly: involved in, IBA (9):
- Chrnd (cholinergic receptor, nicotinic, delta polypeptide)
- Chrna6 (cholinergic receptor, nicotinic, alpha polypeptide 6)
- Chrna5 (cholinergic receptor, nicotinic, alpha polypeptide 5)
- Chrnb4 (cholinergic receptor, nicotinic, beta polypeptide 4)
- Chrna9 (cholinergic receptor, nicotinic, alpha polypeptide 9)
- Chrng (cholinergic receptor, nicotinic, gamma polypeptide)
- Chrnb3 (cholinergic receptor, nicotinic, beta polypeptide 3)
- Chrna1 (cholinergic receptor nicotinic alpha 1 subunit)
- Chrna2 (cholinergic receptor nicotinic alpha 2 subunit)

Identifier: GO:0007271
Synonyms: cholinergic synaptic transmission
Parent terms: is a chemical synaptic transmission
